Organism: Homo sapiens
Source: Harmonizome dataset GeneRIF Biological Term Annotations
Set type: biological term
Association: gene-biological term associations from literature-supported statements describing functions of genes
Measurement: association by literature curation

Genes (15):
NFKB1, IL18, MYC, IL6, BCL2L1, ELANE, BAX, EMILIN1, SRC, NFASC, RB1, SCN9A, TP53, ABCB11, ST8SIA1

Gene set: disabling
